Relations of Homo sapiens GOLGA3 in MSigDB transcription factor motif sets, through Pathway Commons

GOLGA3 has its expression controlled by ELK1; SP1.